U2AF complex
Candidozyma auris, Gene Ontology annotations

A heterodimeric protein complex consisting of conserved large and small U2AF subunits that contributes to spliceosomal RNA splicing by binding to consensus sequences at the 3' splice site. U2AF is required to stabilize the association of the U2 snRNP with the branch point.

Identifier: GO:0089701
Synonyms: U2 accessory factor; U2AF
Parent terms: is a nuclear protein-containing complex
Aspect: cellular component
Evidence codes: IEA electronic annotation

Genes annotated directly (2):
- B9J08_003080: part of, IEA
- B9J08_004495: part of, IEA
